Organism: Homo sapiens
Source: Harmonizome dataset PFOCR Pathway Figure Associations 2024
Set type: pathway
Association: protein-pathway associations extracted from figures in published literature
Measurement: association by literature curation

Genes (8):
- CTNNB1 (catenin beta 1)
- EGF (epidermal growth factor)
- EGFR (epidermal growth factor receptor)
- GLI1 (GLI family zinc finger 1)
- IL1A (interleukin 1 alpha)
- PDGFRA (platelet derived growth factor receptor alpha)
- RORA (RAR related orphan receptor A)
- SHH (sonic hedgehog signaling molecule)

Gene list: PMC2964899__F5
Cellular events and signaling elements involved in the regulation of SHH expression, GLI activation, and mediation of the Hh activation-induced cellular response (Pathway Figure Optical Character Recognition, )
Study: PMC2964899
Link: https://pfocr.wikipathways.org/figures/PMC2964899__F5.html
